# hydrogen sulfide metabolic process

Organism: Xenopus tropicalis
Source: Gene Ontology annotations
Aspect: biological process
Evidence codes: IBA biological aspect of ancestor

The chemical reactions and pathways involving hydrogen sulfide, H2S.

Genes annotated directly (1):
- ethe1 (ethylmalonic encephalopathy 1): involved in, IBA

Identifier: GO:0070813
Synonyms: hydrogen sulfide metabolism; hydrogen sulphide metabolic process; hydrogen sulphide metabolism
Parent terms: is a sulfur compound metabolic process
